GO term: phosphoanandamide dephosphorylation
Species: Bos taurus
Database: Gene Ontology annotations
Description: The process of removing one or more phosphate groups from a phosphorylated anandamide.
Identifier: GO:0035644
Parent terms: is a dephosphorylation
Aspect: biological process
Evidence codes: IEA electronic annotation

Genes annotated directly (1):
- PTPN22 (protein tyrosine phosphatase non-receptor type 22): involved in, IEA
